Organism: Homo sapiens
Source: Harmonizome dataset DisGeNET Gene-Disease Associations
Set type: disease
Association: gene-disease associations curated from genetic association studies
Measurement: genetic association by data aggregation from genome-wide association and other genetic association studies

Genes (37):
PIK3CB, CD274, PIK3CD, HNF4A, CASP7, PIK3CG, CEACAM5, SPP1, MMUT, PML, HMGB1, CASP9, EGFR, MKI67, PRKACA, PIK3CA, TP53, IMP3, CYP1A1, CDX2, CASP3, CD44, ELF3, BRCA2, RNASEL,
PLAU, AGR2, PTGS2, KRAS, ERBB4, MLH1, MIB1, ERBB3, SOX2, APC, MUC5AC, ERBB2

Set: Carcinoma Of Ampulla Of Vater
Link: https://www.disgenet.org/browser/0/1/0/C0262401
